Organism: Homo sapiens
Source: Harmonizome dataset TISSUES Text-mining Tissue Protein Expression Evidence Scores
Set type: tissue
Association: protein-tissue associations from automated text-mining of biomedical literature
Measurement: association by text-mining

Genes (257):
MLH1, VIP, MSH2, DNAH8, TAC1, HTR3A, KRAS, SCNN1G, PYY, SLC26A3, NRAS, MPO, NR3C2, RABEP2, MUC2, HOXB13, KCNMA1, SCNN1A, TRPV1, HRAS, KCNQ1, CFTR, TP53, KCNE3, ATP11A,
KCNN4, APOLD1, MSH6, CALCA, CHAT, PRAC1, SST, NR3C1, CALB1, SGK1, EDNRB, CALB2, TACR1, TACR2, APC, NTS, NPY, MLN, CDX2, GSG1L, GRP, CCK, GAST, TACR3, GPX2,
TRPA1, EIF3CL, GUCY2C, ELAVL3, AQP8, SLC4A4, CRHR2, PCNA, HSD11B2, SLC16A1, IL1B, NPR1, FFAR2, MSMP, NEDD4L, PMS2, NEDD4, NPSR1, ZG16, CRH, GUSB, PPY, EIF3C, KNG1, TRPC7,
RD3, CDKN2A, REEP5, PNOC, MUTYH, STOM, SCNN1B, PLEK2, XPO6, ATG10, SEMA5A, MUC5B, TNF, MYCL, TFF3, AQP3, PKNOX2, NPVF, PIK3CA, GPR65, PIK3R4, ENO2, ODC1, TIPIN, CDX1,
FOS, FXYD3, PRAMEF10, GAL, KCNRG, PTGS2, RNASEH2A, SLC10A2, IRGM, ATG14, ULK2, RAB7A, BTAF1, ANO7L1, SLC8A2, NPS, ZNF135, CHGA, MIR215, RAD54B, ACHE, FXYD1, UNC5D, SIM2, WDR76,
PDYN, TH, DCLK1, SLC26A6, ALB, TRPM8, ATP4A, AQP2, UBE2S, SLC18A3, RRBP1, PRSS8, SAR1B, LCT, CLDN19, F2RL1, NOS2, PDHX, GSTA3, GSTA4, GSTA2, PER3, GSTA1, CRHR1, LGR5,
MLNR, P2RX3, UVRAG, RBCK1, P2RX2, CLDN3, TPD52L1, MSH3, NUP88, UCN2, GCG, WNT10A, ANGPT4, C1GALT1, EGFR, STX1B, SORBS2, TBXAS1, MUC6, OCLN, FUT2, GHRL, H1-10, MUC1, CRYGD,
NTSR2, CLDN4, BIN2, MAGEA1, REG3G, CLDN1, PSENEN, MUC4, TRPV2, CLDN7, GABBR1, SOX10, CALM2, CALM3, FABP1, CALM1, P2RY2, NPFFR1, FMN2, CLCA1, GLB1, TRIM44, CYP27B1, MLH3, SYP,
GSTT4, GSTT1, DPP4, SACS, PAOX, PER2, IER3, DFFA, SH3PXD2B, RET, GSTP1, ALPG, USP2, NMB, ALPL, HES7, ALPP, NPTXR, CD4, SEL1L, P2RY1, CLDN8, RB1CC1, WT1, MYOF,
GABARAPL1, DOK1, CYP7A1, PRKG2, AURKA, STK3, OPRM1, PLAA, MUC13, MGAM, SLC25A4, ADCYAP1, PPP1R14A, NDUFA5, MTHFR, DLST, CNR1, PLA2G1B, NOD2, GJC2, CFAP74, WNT8B, MIR137, BDNF, TIMP3,
ECE2, MMP2, GPX1, TLR4, SLC5A8, CLCN2, FUCA1

Gene set: left colon
The distal portion of the colon; it develops embryonically from the hindgut and functions in the storage and elimination of waste. (BRENDA Tissue and Enzyme Source Ontology, BTO_0000646)
